tetrahydrofolylpolyglutamate biosynthetic process
Gallus gallus, Gene Ontology annotations

The chemical reactions and pathways resulting in the formation of tetrahydrofolylpolyglutamate, a folate derivative comprising tetrahydrofolate attached to a chain of glutamate residues.

Identifier: GO:0046901
Synonyms: tetrahydrofolate polyglutamylation; tetrahydrofolyl-[Glu](n) biosynthesis; tetrahydrofolyl-[Glu](n) biosynthetic process; tetrahydrofolylpolyglutamate anabolism; tetrahydrofolylpolyglutamate biosynthesis; tetrahydrofolylpolyglutamate formation
Parent terms: is a folic acid-containing compound biosynthetic process; is a tetrahydrofolylpolyglutamate metabolic process
Aspect: biological process
Evidence codes: IBA biological aspect of ancestor; IEA electronic annotation

Genes annotated directly (1):
- FPGS (folylpolyglutamate synthase): involved in, IBA; IEA
